central precocious puberty 2
Rattus norvegicus, Alliance of Genome Resources disease annotations

A central precocious puberty that has material basis in heterozygous mutation on the paternal allele of the MKRN3 gene on chromosome 15q11.2.

Identifier: DOID:0112309
Synonyms: CPPB2; MKRN3-RELATED CONDITION; MKRN3-RELATED DISORDERS
Parent terms: is a autosomal dominant disease; is a central precocious puberty
Evidence codes: IEA electronic annotation

Associated genes (1):
- Mkrn3 (makorin, ring finger protein, 3): implicated via orthology, IEA based on MKRN3 (Hsa), Mkrn3 (Mmu)
